RBM15 HepG2
Homo sapiens, ENCODE eCLIP, as collected in the RBP Gene Set Collection v1.0

Content: genes whose RNA carries reproducible eCLIP peaks of the protein in the named cell line

Bound RNAs (705):
WDR6, ZCCHC14, SON, FKBP10, RN7SKP160, SRSF2, PABPC4, ATP7B, SFPQ, RNU6-9, ASGR1, FZD5, STK11, IER5L, PDXP, RHBG, YTHDF1, REV1, DDB2, UBXN4, IRF2BP2, FBXW5, KLHDC2, NISCH, HNRNPDL,
ERCC2, IRF2BP1, SPRY1, ZBTB10, BMP4, H2AX, ABO, PTPRK, HNRNPA0, SPHK1, ZMIZ1, C1GALT1, TNFAIP3, CDK12, PRPF38B, ILF3, POLE, HPS6, SNHG8, POLR2D, FEM1C, EFNA1, ARHGAP21, ACTG1, NCDN,
AEBP2, MGME1, RNF149, THRAP3, GPANK1, CDK13, OIP5-AS1, MARS2, TOX3, RNF103-CHMP3, UBC, TBL2, GNAQ, TRAPPC12, YWHAE, HIC2, DEXI, HSP90AB1, LINC02866, PPAN-P2RY11, RAB10, LARP1, DPH1, SLC2A3, MVD,
PSPC1, TCIM, UPF1, VEGFA, FBXL12, HNRNPUL2-BSCL2, POLR3E, TRIM71, CAMSAP3, PDIA4, ITPRIPL2, MLLT10, MAZ, NFE2L2, PAIP2, ITPR2, HNRNPUL2, FMO5, CASP10, NR5A1, PLXNB2, TIAL1, C11orf58, SOWAHC, EIF2S2,
PPP1R3F, TNFRSF21, KDM6B, SLC2A10, ARHGEF10L, MED28, GOLGA3, CSTF1, OGFR, IST1, RSPRY1, SLC38A2, TST, DDIT4, PELP1, SNTB1, NPC1L1, RN7SKP230, KLF3, BRD2, SLC16A3, RPL13, F2, SNHG32, AJUBA,
FAM169A, GMCL1, CCNL1, TNRC18, PMM2, SLC22A23, SIRAL2, SLMAP, WSB1, ASXL1, LUC7L3, ZNF787, TOB1, FGFR4, NINL, CCN2, TMC6, CIC, LCAT, ZSCAN25, MLLT6, TBC1D20, PLIN2, ROBO1, TMEM37,
RIC8A, TRIB3, SHANK3, FOSL2, CEBPA, ZBTB4, HNRNPU, LINC03073, TRA2B, RBM15, ACSS2, ACTR1B, DUSP16, SH3D19, GTF3C2, CHDH, BCL6, FUT6, ZNF689, SP5, CDK9, SPPL2B, RHOB, TGFBR2, TONSL,
VWCE, NUCLEOLIN, C14orf119, TNS3, DHFR, PAQR7, H2BC5, TM9SF4, ZFC3H1, KEAP1, RFNG, RTL10, ABCB6, LRRC14, HSP90AA1, HNRNPC, ZFP36L2, HECTD1, SLC39A7, AKAP8L, POM121, ZNF574, GABPB1, KANK1, UGT2B10,
CLUHP3, ONECUT2, POM121C, RBM25, CSNK1A1, ABCF1, KLB, CRKL, CSNK1D, NAA80, ZDHHC7, GASK1B, PTCHD4, EMC9, BRF1, ZGPAT, BMPR2, MCEE, LRRC59, RAB35-AS1, FOXN3, SLC67A2, CCDC142, NUCKS1, ZBTB7B,
JUN, ABCC2, KDM2A, GREB1, EIF4A2, ZCCHC2, SLC12A4, FADD, SLC30A1, TBC1D16, CREBZF, BRD4, C2orf72, HSP90B1, TATDN2, MTR, SEMA4G, AKT1S1, CGGBP1, TRIM15, EML4, TXNDC11, DDX28, LPCAT1, TRIM47,
ETS2, CABLES1, ZNF516, SQLE, RPS8, B3GNT2, DAGLB, EP300, ARFGAP1, HDHD3, FGFR3, ANKRD18A, SMPD4, RRP1B, SPTBN1, TIMMDC1, DENND1A, AKAP17A, XBP1, PTP4A1, PGRMC2, RPS24, INS-IGF2, ERRFI1, LRRC41,
SHROOM1, MTSS2, ZNF503, GCAT, CENPB, DNAJC22, CNNM3, USP31, SRSF3, GABPB1-IT1, CDKN1A, ZNF282, TNS1, AMD1, CANT1, PRH1, GTF2IP7, RNF43, FBXL8, MOCS3, RPS26P19, TUBB, PSMB1, C2orf68, BHLHE40,
TLE1, HYAL3, AKIRIN2, H4C16, FOXA3, MSRB1, HMGCS1, SLC25A21-AS1, DUSP1, FRAS1, ZNF408, ITIH2, ERBB2, MPST, PRR12, AGT, GPR35, AMMECR1L, SLC66A2, NOTUM, LINC01124, KDM7A, DEPP1, SH3TC1, CXXC5,
NEURL2, CTDSP2, SETD1A, BRAT1, PCF11, RNF126, GPT2, FOXQ1, GJB1, SPRY4, LAMTOR5-AS1, KLF6, FBXL15, ERICH2-DT, APOB, TIPE1, H2BC4, PRPSAP1, AHSA2P, NORAD, HS3ST3B1, RTEL1-TNFRSF6B, DHRS2, NOB1, PDE3B,
DOT1L, RTKN, IGF2BP2, U2AF2, MYRF, TMEM86B, SAMD4A, DNAJC30, TRNP1, TUBB4B, FCGRT, TCFL5, LINC03037, RTEL1, GLUD1, TGIF1, TGIF2-RAB5IF, SMPD4BP, EGLN1, LUC7L, DDX23, NCOA3, PNKP, RPS6, YWHAG,
RPS27, ZNF3, TMEM94, RBM14, FZR1, TRAF4, ESPN, CD164, HNF4A, MBNL1, ST20-MTHFS, PEG10, KDM5A, ANPEP, KMT2D, NTMT1, RAB17, TRIM28, SRCAP, SOCS1, CBX4, THEM6, PIM3, TAS2R14, SLC22A31,
RETREG2, FLVCR1, PICALM, MATN3, F7, TNRC6B, CFLAR, RAP2B, FBXO31, FOXK2, TOB2, SOX9, ARHGEF40, SFSWAP, HAPSTR1, PIM1, ENC1, P2RY11, BLOC1S4, CALCRL-AS1, ZCCHC3, ZNF775, TOR1A, PNPLA2, C19orf48P,
DUSP6, SOX12, PPP1R3D, MIR6501, WWC2, RILPL1, PPP1R10, MCL1, PCBP1, DSP, PATZ1, DDX19A, MIEF2, KANSL1, HNRNPF, SOX18, HNMT, MED13, GPRC5C, KHNYN, NR0B2, MSL2, PNRC1, PLAGL2, GPX2,
ST3GAL1, TBX3, SNRNP70, LINC01348, PCK1, JUND, JARID2, NR2F1, GABPB1-AS1, ADGRG6, MMAB, PLXNB1, CHPF2, ACSL4, ABCD1, TMEM121, TET1, SLC25A6, FASN, CITED2, DAB2IP, PLCXD1, FDFT1, SLC33A1, NFIA,
PDF, SERPINF2, STARD7-AS1, EVA1A, CDHR3, PRRC2A, CDKN1B, TGFBRAP1, UBE2O, TGIF2, SAT2, CDC42EP4, FGG, NCAPD2, MSL1, ORC2, TXNIP, SLC7A2, PUS1, CHST15, TJAP1, LENG8, CX3CL1, PAH, KIFC1,
APLP2, SCAND1, TBC1D4, MYADM, OVCA2, MYC, YTHDF3, PRMT2IP, ZFP36L1, AXIN2, AFMID, CTTN, SERPINE1, IER2, PIGZ, ST20, FAT1, SEPTIN9, HMGB2, UBB, SERTAD2, HSD17B1-AS1, RBBP6, MALAT1, DUSP9,
ATP6V0B, FREM1, TNFRSF1A, RUNX1, KIAA1958, SCAF4, C11orf24, KDELR2, GNB1L, ZDHHC5, DDX5, IER3, ID1, RBM38, NEDD4L, SLC13A5, DHCR7, REPIN1, SRSF1, PURPL, TRIM52-AS1, CDR2, TENT4A, GLG1, CTNND1,
SUZ12P1, PHYKPL, PKD1, RNASE4, LDLR, ST3GAL2, PRDM16, NKD1, PRR4, PRRC2B, ALDH18A1, HCG18, SHF, HLF, FOXA2, IRS1, LBX2-AS1, SLC7A6, ARRDC1-AS1, H1-2, GOPC, HGFAC, NRDC, CEBPB, RNF103,
WDR27, SAT1, ELOVL6, IGF2, STAU1, NEDD9, ZNF747, RPL4, ATP11A, MYPOP, KMT2B, RING1, SLC25A39, MRPS31P5, CYP2W1, HNF1A, OBSL1, CCDC183, ARL4D, GLUL, ZNF638, ATF4, COL18A1, ARL6IP1, TJP2,
RPL19, NOP56, LONP1, SHPK, ANG, PAXBP1, NFE2L1, EHBP1, DMWD, ZNF687, CDC42EP1, SLC25A28, RNF44, MARCKS, SRSF6, IPO9, EGLN3, PSMB5, SHARPIN, UBE2D3, ZNF217, CBX2, PIP4K2B, RPL35, RSL1D1,
TCAF1, DCDC2, RABL6, VEZF1, PPRC1, OGT, FOXN2, RERE, MID1IP1, KDM5B, SRRM2, TRIM8, ZNF764, ARGLU1, SIAH2, PLXND1, ZNRF3, TLE3, COG8, PRAG1, ARF6, ATP2A2, TMCC1, ENOSF1, MAML2,
PRCC, BNIP3, BCL2L1, HELZ, NFIL3, TASOR, PLCG1, PTPRH, KLF10, PHLPP1, RAB42, DVL2, DNAAF2, BICRAL, PDXK, SH3BP4, PLK1, CDCA4, DDX17, AVL9, TOP3A, TRIB1, MAGED1, ENTPD4, PHLDA1,
CDK6, RPAP1, RBM14-RBM4, PTMA, BCAR1, IGF2BP3, NPC1, ZNF219, SCML1, PPP6R2, EPHA2, FAM120C, CTBP1-DT, ABCG5, ACSS3, SYNJ2, PPP1R16A, PPM1D, ACIN1, ZSWIM8, STK35, GDF15, DIDO1, H1-0, CHMP4A,
HSPA1A, SKI, PPP4R3B-DT, RECQL5, THOP1
